GO term: negative regulation of fatty acid biosynthetic process
Species: Arabidopsis thaliana
Database: Gene Ontology annotations
Description: Any process that stops, prevents, or reduces the frequency, rate or extent of the chemical reactions and pathways resulting in the formation of fatty acids.
Identifier: GO:0045717
Synonyms: down regulation of fatty acid biosynthetic process; down-regulation of fatty acid biosynthetic process; downregulation of fatty acid biosynthetic process; negative regulation of fatty acid anabolism; negative regulation of fatty acid biosynthesis; negative regulation of fatty acid formation
Parent terms: is a regulation of fatty acid biosynthetic process; is a negative regulation of fatty acid metabolic process; is a negative regulation of lipid biosynthetic process
Regulates: negatively regulates fatty acid biosynthetic process
Aspect: biological process
Evidence codes: IBA biological aspect of ancestor; IMP mutant phenotype

Genes annotated directly (4):
- ASG2 (transducin family protein / WD-40 repeat family protein): acts upstream of or within, IMP PMID:28663238 | involved in, IBA
- AT3G04590 (AT hook motif DNA-binding family protein): involved in, IMP PMID:41779129
- AT3G56130 (biotin/lipoyl attachment domain-containing protein): acts upstream of or within, IMP PMID:27559025
- SOB3 (Putative AT-hook DNA-binding family protein): involved in, IMP PMID:41779129
